Organism: Gallus gallus
Source: Gene Ontology annotations
Aspect: molecular function
Evidence codes: IBA biological aspect of ancestor; IEA electronic annotation

Genes annotated directly (1):
- CPTP (ceramide-1-phosphate transfer protein): enables, IBA; IEA

GO term: ceramide 1-phosphate transfer activity
Removes a ceramide 1-phosphate from a membrane or a monolayer lipid particle, transports it through the aqueous phase while protected in a hydrophobic pocket, and brings it to an acceptor membrane or lipid particle.
Identifier: GO:1902388
Synonyms: ceramide 1-phosphate carrier activity
Parent terms: is a phospholipid transfer activity; is a ceramide transfer activity
